Transcription factor: POU5F1 (POU class 5 homeobox 1)
Species: Homo sapiens
Database: ChEA3 tissue library, pancreas
Content: genes co-expressed with the factor in samples of this tissue

Co-expressed genes (300):
SH2D3A, SPDYE10, RDH13, POLR2J3, RRN3P3, SPDYE16, PNPLA2, ALS2CL, BICDL2, SAP25, SPDYE3, IRF3, SLC11A1, SLC12A9, EPS8L1, ANKRD36C, CABP4, FUT6, CCDC57, CDK18, XAF1, SPDYE1, D2HGDH, CAPN8, TRIM56,
RASSF7, CNKSR1, GSDMB, LMNTD2, MICALL2, PLEKHM1P1, RIPK3, MYO15B, PROSER3, HSH2D, SLC23A3, SPDYE5, GDPD3, DENND6B, ANKS3, ATG4B, FER1L4, LIME1, CLASRP, FAM156B, DNASE1, RECQL5, MRI1, IQCE, AC007000.10,
UPK3BL1, VPS9D1, LCAT, CYP3A5, OSBPL7, PHYKPL, STAG3L3, ITGAX, ZNF785, PGGHG, GPR132, TOP6BL, DTX2P1, CYP2C9, LY6G5B, PRKD2, AGAP9, PHKG2, ZNF276, TMEM44, ARRDC1, RP11-252A24.2, AC007327.6, CDK5RAP3, LLGL2,
KMT5C, PRKRIP1, PTK6, PRSS22, CENPT, KCNK6, ELF3, AC005086.2, RTEL1-TNFRSF6B, SACK1E, ERN2, ABCC3, ZNF789, AC093838.4, SLC8B1, STX4, ZBTB12BP, IKBKB, AHSA2P, TMC4, CBLC, ZNF587, TRPM4, PNKP, C1orf159,
PLXNA3, SLC27A1, RP11-274B21.3, IDUA, RP13-104F24.3, ENOSF1, DGKH, TMEM198B, ELMOD3, EGFL8, EPS8L2, AC141586.5, GTF2IRD1, CCDC142, ECHDC2, WASH6P, STAG3L2, TBC1D17, ZNF707, MROH1, NPIPB5, MZF1, RP3-449O17.1, TAFAZZIN, PDLIM7,
ENGASE, BTBD19, SHFL, EXD3, ARFGAP1, TCIRG1, ACHE, CLUHP3, RABEP2, KCP, KIFC2, ANKRD13D, CDK10, PPP1R16A, TNFRSF14, PILRB, TMC5, SULT1C2, AL691477.1, DHRS1, FCSK, ANKMY1, SH2B1, SPDYE2B, RHBDF2,
INTS11, ZSWIM4, INSL3, MSH5, AGAP4, CYTH2, CAPN10, TSLIG3C, LLNLF-173C4.1, RABL2A, CRACR2B, MUC3A, NEIL1, SHROOM1, NOXA1, SPDYE2, SPACA4, EPS8L3, ZNF440, WTAPP1, DOCK6, TRIP10, LRCH4, FHIP2B, SPDYE6,
CLK2, STAT6, OGFR, CROCCP3, TMPRSS3, AP1G2, TBC1D3L, GRK2, AL354822.1, NFATC2IP, RP11-615I2.3, RNF207, RP11-34P13.15, EXOC3L4, GGA1, ELMO3, SPACA6, CCDC146, ACBD4, TTLL3, HEXD, SYMPK, AKAP9, SH3GL1P3, FAAH,
TCF25, PLA2G4B, RP11-155N3.4, CICP14, TMPRSS4, VMP1, NPIPB3, COG7, UBALD1, RP11-309L24.4, AGAP5, CTB-159G17.3, ZMIZ2, AC073657.1, CCDC200, TRPV1, ARHGEF1, NKTR, SNRNP70, SLC67A1, RP11-313J2.1, CAPN3, RHOT2, FAM157A, KLK4,
STXBP2, WASH2P, NFKBID, CCNL2, POLR2J2, PABPC1L, CCDC88B, ST6GALNAC4P1, RGS12, DENND3, SH3BP2, YJU2B, PLK3, BMS1P22, CIAO3, MIB2, SIRT7, LPIN3, PLEKHN1, PCSK7, HLA-F, SNRPCP11, SPPL2B, PDE4C, ANKRD11,
SYTL1, TNFRSF25, ABCA7, ZBTB7A, TRADD, TMEM259, POLM, AC007326.1, MROH3P, GATD1, GCC2, MLKL, TMEM86B, ZNF415P1, DHX34, ZNF500, SULT1A3, CC2D1A, CCDC24, TMEM106A, AC009237.8, SLC25A29, MLPH, SYNE2, ACIN1,
RP11-616K22.1, IRF7, PSD4, WDR13, EML3, MAN2C1, SLC68A2P, FUT3, CTC-250P20.2, AGAP6, AFG3L1P, PPP1R12C, UBA7, STK36, TSHZ2, SLC71A3P, CHKB, GOLGB1, CPT1B, SCAND2P, TBX6, ANO8, MIGA2, PAPLN, RP11-120K18.3
